DDF1 (AT1G12610)
Arabidopsis thaliana, AGRIS AtRegNet

DAP-seq targets, PMID 27203113 (2204):
AT5G07420, AT5G01300, AT2G41130, NFU4, BEE1, AT4G21902, AT4G12360, AT3G02065, AT1G28500, FBA5, AT3G14240, AT3G44430, NHL1, SUVH7, AT1G53163, WIT1, SULTR1;3, UDG4, RGF6, TTL3, MYB25, CRF10, PAKRP1, AT2G01900, AT5G48020,
AT2G25120, AT3G13820, AT4G13490, LBA1, EMB2785, MTO1, CAF1a, UGT78D1, AT2G30020, GALS1, AT1G02160, PUM4, HB-2, AT4G24160, AT1G65710, CMT3, SOS5, DRP4D, ABCG12, ABCC2, AT2G28120, AT5G03130, AT1G68220, AT4G16490, UBC6,
AT1G03640, AT3G53730, AT4G36660, RD22, EMB3114, AMT1;3, AT5G11225, LEA4-5, CIB1, MPK11, ESL1, SDG4, AT1G52191, AT1G48100, AT3G02930, AT1G71360, AT5G54790, AT2G22088, PDE312, AT2G48080, LGO, EXPA7, HDG1, AT2G25010, AT2G05360,
SUMO3, CYN, JAZ1, AT1G73610, PLC1, AT4G38760, NST1, AT5G63410, AT3G56770, AT5G39410, AT5G18430, EXPA19, AT1G11120, GH9C2, AT3G62200, PG2, AT4G08867, AT4G04990, AT2G15640, DEAR2, AT3G28350, AT5G62890, WNK1, CDSP32, HP6,
AT5G53750, PMT2, AT5G66816, AT1G09320, AT1G34040, AT1G70150, CIPK15, AT1G76580, AT3G06070, ATCSA-1, OFP7, AT5G59110, AT1G21326, AT2G05500, IAA33, AT5G59480, AT5G63100, CYP94B2, AT1G23205, AT5G17340, IDD14, AT1G30960, AT1G21580, AT1G68570, AT3G57340,
GL3, PAN, PUB23, AT4G17453, AT4G36470, CRK19, XYL1, AT2G29800, AKRP, AT2G27830, AT1G09390, DRP3B, AT3G55350, PKP-BETA1, AT2G45040, AT5G05330, ATSAC1B, AT2G34590, OMTF3, ABCG5, AT5G56790, UGT76E1, AT1G07220, AT2G01070, AT1G13640,
AT4G29990, XTH4, PLDP2, RPN13, BES1, AT3G15470, AT2G16367, AT3G01175, AT4G01130, AT3G24710, RAD9, AT4G18250, MIND, AT5G18661, DEG1, NF-YB8, AT1G31720, AT1G51270, OXA1L, AT5G66770, AT1G20730, AT2G43141, AT5G06540, AT3G57540, WRKY4,
AT1G49220, AT3G16840, AT5G23027, AT3G25720, AT3G63095, AT1G12423, AT1G28304, AT5G06270, LOX5, AT1G69080, AT5G10830, SHM4, PHYA, LBD42, AT1G70250, AT5G16300, TRIP-1, AT2G31720, AT2G31670, AT5G64552, RLP45, MBD10, APO3, RR10, AT5G51180,
AT4G39955, GH9B8, AT4G02540, AT2G05790, AT4G39790, PSBR, scpl23, PIS2, AT1G32172, NTL8, AT5G01460, AT1G75770, AT3G25577, AT3G01930, AT3G07320, AT3G26782, ATG8H, AT5G17250, AT1G73860, AT3G27770, CYP78A10, AOS, F3H, AT3G43270, WOX1,
CSY3, AT5G53260, AT1G69580, PP7, PK1B, JAC1, sks15, AT2G16760, AT5G20790, NP3, AT1G11210, AT3G27809, GRF2, GH9B16, AT3G44205, NIG, AT1G25400, AGL79, AT4G26540, AT2G28920, MAN1, AT4G26130, AT3G07150, TT4, AT1G15125,
AT4G19220, SCL14, AT3G48600, AT3G48195, AT5G44850, AS2, ZIP3, AT4G23915, HRGP1, bZIP52, AT3G01472, AT1G33840, G6PD2, AT5G08580, CXIP1, AT2G40233, AT4G39838, SKS6, AT1G30920, AT1G71850, AT5G05600, AT1G71410, AT1G34200, AT5G53960, AT5G19960,
AT5G17830, AT2G37140, ftsh3, AT3G41761, MCA1, AT5G18710, AT1G04670, AT4G38401, AT3G16510, AT5G38720, GolS1, AT1G49475, AT4G18340, NPC2, AT5G63930, UMAMIT29, AT1G10880, AT4G34540, AT5G63370, WAVE2, PRP40C, delta-ADR, ZF14, AT1G12938, RSZ22,
BPM1, AT3G24860, AT2G27310, AT3G15710, AT2G01010, AT3G14431, AT3G22410, AT5G67550, AT5G09620, AT2G22590, AT3G13672, AT3G49200, LACS3, AT1G01453, AT1G21790, GDPD4, AT5G36210, PTB1, AT2G01970, AT4G12290, AT1G44542, PRHA, AT5G43040, AT1G50954, AT5G59020,
LNG2, AT1G63310, AT4G11160, AT1G68500, ATHAL3B, PP2C52, SZF1, MTM1, AT1G47520, DCP5-L, AT1G72010, AT2G05770, ACA8, NAC005, AT5G56570, MMZ3, PUB15, AT1G24210, AT4G16550, BUB3.1, AT4G38660, AT3G29570, AT2G41231, AT5G05090, AT1G07270,
AT4G04221, CYP96A5, DREB1A, AT1G17430, AT4G18823, UGT72E2, BGLU6, AT4G21213, AT5G05510, AT5G58680, AT1G21220, PIRL1, IQD23, KNATM, CIPK25, ERD10, Cpn60beta4, LEJ1, AT5G26730, AT1G54420, LOS1, AT3G46800, AT3G59052, AT5G15581, ALATS,
AT1G51090, AT2G14220, KAT3, GONST2, AT1G24600, AT4G10720, BCAT3, AT2G24615, HB-1, AT5G57080, AT2G07360, SOB3, AT5G06634, AT2G22760, AT5G14080, AT5G57710, AT4G01140, AT5G44220, TLP-3, HB18, RPK1, AT1G69150, CLE12, AT5G27095, AT1G64628,
VEL1, AT1G12250, CYP707A1, FER2, AST91, AT3G11530, AT1G56470, AT1G12830, AT1G71690, AT4G31880, AT2G26690, RRP41L, AT2G18670, AT1G14090, OEP37, UBP25, AT1G31550, AT4G18680, AT2G04100, AT5G17100, AT1G17230, SIK1, CHR17, scpl20, FBW2,
AT5G07710, AT5G16380, NAC003, KCS11, AT3G20015, RAD51D, AT3G45390, ACS6, MSRB7, AT5G04690, GLYI7, AT1G01250, AT1G30130, IPT7, MIR779, AT2G05995, AT1G69130, NTRA, AT5G10340, ATG8G, AT4G00530, NIT2, AT1G20480, AVP1, AT1G18360,
EDA34, AT2G47120, AT5G49780, PDCB4, SLP2, AT3G01085, PDF1.4, RLP34, AT5G26790, PK3, AT4G30830, UPM1, PYD1, AT1G64035, RAP2.1, AT1G59535, AT3G46140, IRE1-1, AT3G19460, RALFL33, OZS1, BLH8, AT1G50660, WRKY20, AT1G17620,
SHY2, AT2G23755, AT5G44630, ABCF1, AT3G49980, AT1G30160, AT3G11773, AT5G14370, KIN1, AT5G62350, HDG11, AT1G29790, AT5G04680, GAD2, CRK31, MSL4, HISN6B, AT5G28935, AT2G28720, TBL41, AT2G03320, RHS16, HKL3, MYB87, EMB2756,
AT2G38480, AT2G35970, MAP70-1, emb1473, PRR5, CYCB1;3, AT1G10585, AT3G49820, AT2G17600, AT2G39795, AT2G21990, AT5G44400, cPT4, AT5G24879, WRKY54, MES9, AT1G29041, AT2G27935, AT2G17280, PAO3, AT5G21110, AT5G43020, ROPGEF8, UNE9, REN1,
LTI30, AT3G50610, AT1G67020, AT2G35570, YUC4, AT4G22090, AT5G57720, AT4G39570, AT5G19172, BIOF, AT3G15530, UBC7, AT4G21930, MSL9, RHA1A, AT2G18690, ALMT9, AT3G01400, BOP1, AT1G14650, PERK12, AT1G77730, DIR6, ASY2, UGT73C7,
GulLO6, PAE2, AT3G13950, AT3G61420, AT4G38050, AT2G19460, AT2G44830, CXE12, DGK7, AT3G14060, CRCK2, AT3G19120, AT5G04810, VIM5, ArRABA1h, AT5G46990, AT3G62320, AT1G68470, AT5G25752, AT3G03990, NAC004, AT4G37250, AT5G61190, AT1G27030, AT3G02740,
AT1G03730, AT3G06170, AT3G26580, AT3G48450, AT2G37960, AT4G34910, AT1G01540, RIC6, GRF3, AT5G11425, HKT1, AT3G52860, AT5G60990, AT3G50860, AT5G22430, AT1G69680, AT4G25660, AT5G10130, PTAC13, AT5G02970, AT3G51360, sks10, AT3G57580, AT5G61290, SCO3,
RP2, AT5G41140, AT2G21230, AT1G70000, AT1G52510, ATAF2, KAI2, AT5G66150, AT5G22080, AT5G47600, AT2G43720, AT2G13660, AT3G51190, AT5G39000, EMB2730, AT2G36030, AT5G55580, CYP83A1, AT5G25930, CYCP1;1, GCR1, CRF6, AT1G20990, TET3, AT1G04930,
PUB25, AT1G77960, HCA2, MUM4, RRP41, MYC2, GAUT1, AT2G28780, EDL3, AT2G43235, AT5G19030, PRXIIF, AT1G72530, AT5G10900, AT1G17830, GRP14, AT3G49710, AT2G39805, AT3G02750, PDF2, HEME2, CYP707A4, AT2G37370, SPHK2, LOH2,
AT5G41270, MSS3, AT1G64405, ABCA5, LOX4, MGL, AT1G10280, PLC5, AT4G24130, MYB13, AT4G33060, AT3G24518, AT3G14870, AT5G41940, AT5G43870, AT1G61740, CYP72A14, FRS5, AT1G31940, AT3G22070, AT1G65907, CDKD1;3, AT2G23690, AT5G52130, AT2G16450,
AT4G35080, JAZ12, ZW18, SBT3.5, AT5G19640, AT2G45710, AT1G31910, HB5, AT3G28223, AT5G01280, EME1B, UMAMIT17, AT5G03030, AT1G13930, AT5G48630, RAD23A, MAN2, AT4G15096, AT4G24880, AT3G55070, AT2G06045, MYB52, AT1G71840, AT1G55440, ChiC,
GolS3, NRT2.5, AAO2, AT5G22100, AT1G63810, AT3G17675, TBL16, AT1G04425, AT1G01300, AT2G09187, AT1G29760, AT5G09430, AT3G51930, PLDDELTA, EXL4, NAC2, EIF2 ALPHA, ETP1, AT2G36690, HBT, iqd21, EDA5, AT1G68270, PRA1.F4, AT5G55330,
AT5G28300, AT1G02391, AT4G11200, AT3G55690, AT1G23500, AT5G64550, PGA4, ZIFL1, AT2G25910, AT3G50210, AT4G20310, NHD1, AT1G17910, PRMT11, TRP1, PHT4;2, GGR, AT1G06265, AT3G58330, AT1G29100, RABA1e, AT4G34220, AT3G60680, LCR25, AT1G49650,
RECQ4A, FH6, LTP6, AT2G42350, ABCB17, AT2G27240, CESA5, AT1G27180, TSD2, AT1G69030, SS3, EDS16, AT5G57887, AT2G16230, DGK2, AT5G61495, AT3G50685, FMO GS-OX4, AT1G12440, AT3G52955, AGL42, AT1G35700, UBC1, ASPG1, AT4G00810,
AT1G64490, AT2G09795, AT1G15620, AT1G51870, UGT71B8, SUN1, MAN5, AT1G04470, AT4G36010, AT5G01881, AT5G01780, ATVPS33, GIS2, BRCC36A, CYP71B22, AT1G52120, ABCB24, CKX2, HAI2, AT3G43826, AT1G27900, AT5G15700, AT5G53050, PARVUS, AT1G08890,
WRKY48, SUS1, AT4G33980, HDA6, NAC3, AT1G20800, AT3G11210, AT5G63380, ARF16, KP1, AT2G38730, FLA9, RDUF2, APT3, AT1G71950, AT3G24480, AT1G43810, PLP3a, AT2G13300, SPS1F, ANL2, AT5G57120, AT3G09030, MES6, TBL2,
AT1G45170, NRAMP2, COBL11, AT4G00467, CYP86A4, AT1G79470, AT5G03140, AT5G18940, AT5G11900, AT3G59068, AT4G34560, AT1G52140, NAC089, FAC1, AT2G44940, AT1G63430, AT5G51055, AT2G02660, AT4G21920, SERAT1;1, SBI1, AT5G61510, AT5G61990, XTH32, AT5G49790,
AT4G34480, PLP3b, HVA22E, AT1G31790, DUF7, AT1G10865, Plsp2A, AT3G10440, AT3G41979, AT3G55735, AT4G08949, AT5G44720, AT3G14170, G18E, PP2-A11, AT5G11070, CLC-F, TSK, GATA9, WIP3, AT2G36895, AT4G06700, OLEO4, AT1G15590, AT1G14160,
AT1G61390, AT5G60800, AT5G19840, AT1G14780, AT1G76910, AT3G61410, AT5G67130, AT4G08210, INVH, AT2G37035, UGT87A2, ZAT6, cpHsc70-2, GH9A4, PEN2, AT4G37420, BBX30, CB5-A, CYP71A19, GDU6, AT3G10460, IDD11, AT3G47510, MYB112, AT5G50170,
PIMT2, APRR4, AT1G36690, CLE5, AT3G61260, AT5G49320, AT3G03890, DEG3, AT5G24320, MTHFR2, AT4G25845, AT5G06260, NRS/ER, MAMI, ATXRCC1, DOF1, AT2G25185, UMAMIT20, AT5G35777, HB-3, AT2G34240, AT5G09210, MYB67, GATL7, AT1G63840,
AT2G36130, DXPS1, AT3G09140, PUT4, MIR166a, AT5G23160, HXK3, BBD1, AT2G27630, AT1G56020, AT4G15750, AT1G11090, AT1G48730, ALPHA DOX2, CPK9, AT3G15680, AT1G49280, AT2G37580, NAS3, MDAR4, AT1G36150, ACO2, AT2G07811, AUF2, AT2G30032,
AT5G58410, AT1G24620, AT4G28350, ERD7, AT4G08145, AT5G21020, GID1A, PIF4, AT4G01400, CRSH, LAC1, RLK902, AT3G50350, LRP1, OEP16-1, AT5G13030, CYP735A2, AT1G64380, AT5G58520, MSI2, AT1G32650, AT1G71980, FIP2, AT5G42825, CYP712A2,
AT2G14793, AT1G47317, MYB22, AT1G11550, BGLU16, AT5G25290, AT5G45670, AT1G68585, E13L3, AT5G37540, AT4G36370, NGA2, AT3G44950, HB40, AT1G64530, PIN5, AT2G24130, AT4G03600, AT4G35240, AT4G23870, AT4G26830, LBD11, RPT1A, GAMMA-TIP, AT1G35465,
AT5G15610, CYSB, PHOT1, RPT2, NGA4, AT2G36320, AT2G06170, RIN13, AT1G19470, AT2G07716, LOG1, RGL3, AT1G72190, PSB27, AT2G27660, SK5, AT3G14830, BRIZ1, SHOC1, AT2G20060, AT5G10750, GRP5, AT1G49230, TBL5, CYP96A15,
AT4G35110, AT3G21465, AT3G20820, AT3G51370, CARB, ERF53, LDL1, NIA1, AT1G53200, ARC5, AT2G44800, AT3G04410, CPK33, AT4G17560, GLIP2, AT2G38780, HAT22, AT1G30150, AT5G18130, AT4G33940, WNK10, AT2G23100, AT1G27213, AT2G36670, AT2G15320,
BEH4, AT1G78860, CXE13, AT3G62960, CYP79A3P, XTH30, RECQL2, CRR3, AT1G30760, AT5G66790, GT18, AT4G32190, IDD12, AT3G25570, AT3G10439, AT3G11590, GAD4, RPS2, HVA22D, AT1G16320, AT4G03010, NAC073, PGSIP8, AT1G61620, AT3G62310,
AT2G16790, WAVH2, APG3, AT5G50230, AT1G49330, SPS2, DFB, eIF6A, HIPP20, AT1G53060, AT3G23420, AT5G13200, AT5G58480, PSBO1, AT1G30925, UBQ12, APY1, AT2G31005, AT1G06980, AT3G52830, WRKY58, UMAMIT44, ERF8, PP2A-1, CYP71B21,
AT3G09505, GRP4, IPT9, CRY2, UCC3, AT2G16881, AT2G40240, SBT4.12, AT3G24190, AT4G24760, AT5G27810, AT5G06930, MYBR1, ABI3, AT5G19730, AT5G09800, AT3G51890, AT4G29000, AT2G35090, AT4G38080, MUR4, COR314-TM2, SLK1, AT2G06100, KAT1,
AT3G28330, AT1G18290, POLH, SOL1, AT5G67620, AT5G60670, AT4G33070, XYL4, AT5G61350, CER2, AT2G04090, SPK1, CESA1, CHX24, SWEET13, AT3G28915, NAS4, RAV2, RHL41, MIR171b, FHY1, AT2G42270, AT1G02020, AT2G39415, MUR3,
AZG1, SWI3A, AT1G53430, BKI1, YAB5, AT3G12970, TAF13, SYP32, GA2OX6, AT5G52680, PAP2, AT2G47960, AT2G31990, AT2G27700, AT5G22690, APG1, NRPB7, GH3.3, WIP4, FLA16, TOE3, CYP81F4, AT3G21130, AT4G25930, AT3G07250,
AT1G21475, AT1G28620, EMB2423, AT3G25030, AT5G53270, AT1G27210, AT1G58040, AT1G27200, OCT3, AT1G70420, AT1G54290, AT1G31300, AT1G19000, BZIP34, AT5G42570, AT3G07120, CHL, AT5G11840, VFB3, AT3G11405, UBC9, AT2G34540, ABCG39, AT3G61200, AT1G11125,
COPT3, AT5G42860, COB, AT3G59940, AT3G51750, SPL9, RFC2, AT5G38990, AT1G75050, AT4G10540, AT1G78310, AT5G63135, NAC050, AT3G56140, AT3G63445, MKK10, AT5G48770, YUC7, AT1G68552, SUVR2, AT1G53400, AT4G05150, CA2, AT1G67310, ACHT3,
AT2G41178, COR47, HAC5, AT3G02290, AT3G03580, AT5G14540, SULTR1;2, ARO2, CA1, CYP71B32, PIN4, AT3G33058, AT5G60320, RLP33, MSBP1, PES2, AT1G47660, AT5G61412, SDF2, HIPP22, CYP704A1, AT2G42520, AT1G71020, AT2G12462, AT3G50337,
NUA, AT4G16500, FAR5, AT1G43883, AT3G14890, CYSA, AT1G68940, AT2G06025, AT1G11380, AT5G55893, AT2G48090, CSI1, AT2G33760, REP, AT5G26912, AT4G17920, AT4G35070, AT2G07711, AT5G58830, AT4G25300, WRKY24, AT5G11940, AT3G47370, AT1G53633, AT3G44140,
NAC069, AT1G10640, AGP10, CYP76C2, ANK1, AT4G05030, CRF4, CYP94B1, AT5G55610, DIM1A, MKK9, AT5G49170, AT3G25210, AT3G49645, AT3G09760, CYP81D5, FIP1, MES10, AT3G06433, PRA8, AT3G25960, AT3G20790, RAP2.6, AT2G27680, AT5G26630,
AT4G02325, AT3G48237, AT1G55152, AT1G06030, GTE6, AT3G22810, AGL77, AT1G02405, APC6, AT4G36245, AT4G01985, AT5G54300, AT4G36052, AT2G36920, AT1G78820, RABH1a, AT1G71490, AT1G09483, ENODL2, AT1G62870, AIRP2, HSP70, AT2G46915, AT1G43580, AT3G53190,
AT1G34100, WRKY45, PUP14, AT2G22795, AT5G10410, RPS18C, AT4G00236, AT3G02620, PHT2;1, AT5G41280, AT5G66260, AUG4, PCK1, AT3G20720, AT5G14840, TTL1, CB5-B, UMAMIT32, AT3G44770, AT1G22720, AT3G52470, WSD1, AT2G01008, BZR1, bZIP58,
OHP, FLA1, IAA29, AT1G58170, BGLU45, AT5G49920, AT1G22480, EDA9, PIF7, GLYI8, AT4G40045, PRF5, AT4G02530, HTA12, AT3G62560, APRL4, AT5G02710, MURE, AT3G53930, STN8, AT2G36210, AT2G42660, BBX15, AT3G26130, ABO5,
ACBP4, AT1G05140, NSH3, AT1G31670, AT1G21470, AT3G07670, SP1L5, AT5G39020, MPK4, CSY1, AT1G16510, AT3G13010, BPA1, HIR1, AT1G78010, AT2G37980, AT2G03000, AT3G14120, SEP3, AT4G16040, LRL1, RKP, AT5G37145, KLCR1, AT5G51670,
AT5G58720, AT1G48890, AT5G23350, AT1G62978, ACD2, AT4G36640, AT5G11325, AT2G18480, AT1G29730, EDA3, IAA5, GR1, AT4G37483, SLOMO, RAP2.12, AT5G51440, AT1G64240, SRO1, NAC060, AGL98, AT2G01580, AT2G05812, AT5G12323, ASL9, AT4G38260,
AT3G01490, ADS2, MIPS3, AT1G18810, AT5G66840, AT1G43245, AT2G02061, MES5, RACK1C_AT, CDR1, AT3G22142, IRE1A, AT3G07870, AT2G23118, AT3G57470, AT3G46350, HOL2, BCB, UBC10, AT1G05170, AT1G19025, AT2G16360, UVH6, EIL1, AT1G76185,
AT1G68390, PYL7, AT3G58630, AT3G28321, CEP3, AT1G08910, NPL41, PLA-I{beta]2, AT1G78260, MYBC1, SUVR4, AT5G37730, AT3G08930, AT5G46874, AT3G42180, BT2, AT1G36210, AtATG18a, PLR1, AT1G26450, AT5G57700, AT1G04684, GSTU6, AT1G66553, AT3G27025,
LCR71, PSD2, AT1G64760, AT1G30200, CER4, NAC032, AT2G05171, AT2G34910, AT5G25210, AT5G55855, AT3G62988, FRO2, AT1G67300, AT1G79170, CER3, AT4G03824, AT1G22850, AT1G61850, PAB8, AT4G03115, AT3G22510, RAP2.9, AT4G34332, AT4G18650, ACT1,
AT1G32630, AT2G22900, ATM, ATK2, AT4G00590, AT2G25482, AT1G10090, VGT1, AT5G13260, OBP1, AT5G44320, AT1G74640, AT3G56370, ATS3, AT4G28480, ARA-2, AT4G29120, CKX5, AT5G35605, AT1G63040, HVA22A, AT1G72240, AT3G20541, AT3G56780, AT5G55507,
NAS2, AT2G16290, HLS1, tny, AT3G19880, TCP8, NAP57, AT2G32820, AT1G16790, OFP1, BTI1, AT4G24600, AT3G44840, CKX7, RAB28, AT4G11500, AT5G56990, G6PD5, AT1G77600, CHLM, AT3G45256, ILL6, AT3G47400, AT4G20470, AT2G40460,
AT2G24255, AT4G01490, AT1G30090, DEP, AT1G14688, TBL7, YUC11, AT2G43850, ULT2, AT3G17140, AT5G36100, AT5G47700, QWRF2, AT4G25835, AT3G18360, AT2G27430, AT1G54680, AT4G30650, ILR2, AT1G61900, AT3G16560, STR16, PYL2, AT2G45590, EXT3,
PFK2, AT4G33730, RPSAb, AT1G44790, AT5G42290, AT4G15980, GSR2, CCP2, AT5G54700, PDX1.1, AT1G15450, AT5G14130, SCRL22, SR1, ERF4, TPPH, AT1G55915, AT3G46570, AT5G27930, GPP1, AT5G51490, ATN, AT5G20870, RCI3, AT1G77830,
AT5G02021, AT4G31980, AT4G18670, RABG3B, EXL6, DL1D, IDL5, AT2G19980, AT1G30640, ANTR2, AT1G76870, AT2G48030, SRF5, KT5, AT5G13520, FOLB2, CYP84A4, AT1G52710, AT5G18350, AT3G09980, AT5G54550, MYB56, AT4G00300, emb2458, NUDT11,
AT4G09340, WRKY57, MLP28, AT3G19680, KEA6, AT5G16550, AT4G40011, AT1G55760, AT1G16810, AT3G03440, AT1G01180, HHP1, AT5G25280, FH3, AT4G17140, AT3G06778, PDIL1-3, AT3G56390, AT4G15475, GTE7, AT3G28450, AT1G28135, AT1G65130, AT5G67385, KEA1,
AT1G13370, AT5G11850, AT2G38695, NADP-ME4, RBL3, MYB14, SPIK, AT3G28830, AT4G19830, AT1G13820, GIK, AT3G55550, GSTF11, APT2, AT3G06240, BG_PPAP, AT1G58070, NSH5, AT3G42150, BEH1, AT3G50651, WRKY11, AT1G21670, AT2G42900, AT1G27090,
AT5G22390, BGLU47, AT4G32378, PBC1, ABCG1, DIS2, NIC3, HAF01, AT4G28100, CYP86A2, NAC058, AT2G46730, AT5G54720, AT3G55720, AT2G12960, WRKY47, AT3G46070, MPK20, IPT5, HAM1, ARC6, AT1G34030, PME61, AT2G23210, AT1G05240,
AT1G23300, AT1G60230, AT1G33440, BBX16, AT5G38310, AT3G10510, LON4, AT3G05980, TMAC2, AT4G28080, AT1G09490, AT2G01034, TBL27, IMPA-1, AT5G14860, AT2G41440, AT3G46360, AT5G36937, AOX2, TAF8, AT5G20560, RR1, AGL20, AT5G45715, SUN2,
CPN20, AT4G34670, AT5G60760, BAM5, SYP71, AT3G18880, AT4G30370, TPR3, HL, AT3G26540, FAD6, AT4G02420, DPA4, AT1G65485, LARP6a, AT1G08280, PHO1, AT3G60110, AT4G02660, NTT, AT1G64890, ACS5, BSK6, AT2G01990, MYB12,
AT2G43465, WIP5, IRT3, WRKY10, LTP5, AT2G22340, OFP16, AT2G35540, MEE32, AT1G72700, AT4G16748, AT3G19200, GLT1, MRPL11, RCI2B, ZKT, RABH1d, AT5G57123, AT1G14518, PGSIP3, PAI2, AT2G26730, GTE2, AT1G29470, ALL1,
NIC2, AT5G22310, AXS2, AT4G17990, emb1187, CYP71B31, AHL20, AT1G80130, AT5G05025, SPY, NHL12, AT4G10690, AT5G57000, HAT14, CYP71B5, AT3G46430, AT5G54560, GATL3, CYP71A21, AT2G27500, AT3G60897, AT1G48090, BTI3, ASA2, AT2G47530,
AT5G65660, ADS1, AT4G31760, AT2G33793, CLPS5, AT1G73480, AT3G01210, AT2G21920, AT3G54802, AT3G16370, AT5G62280, emb2742, AT5G04520, AT3G44798, PP2CG1, AT4G01640, AT5G19315, AT2G02520, AT2G13590, AT1G19290, AT1G73875, AT5G01170, AGF2, AT2G29300, AT1G50040,
KCO5, RAP2.10, AT2G36570, AAP1, AT5G56310, AT3G10530, NUDX25, AT2G31600, AT5G16040, AT3G60450, AT3G49220, LTL1, AT4G17975, AT1G54095, RLP15, AT5G51880, AT3G26470, C/VIF2, PBC2, AT5G23280, AT4G35320, CYP702A5, AT2G34585, PHS1, PUR5,
AT1G31990, AT3G62620, RTFL21, LARP1b, AT5G42092, GDH1, AT2G40230, HAG1, AT4G10650, PER64, AT5G45520, AT2G32560, APS4, FLA2, GAMT1, GLY3, SBT4.13, AT5G65300, NATA1, OSM34, RPL, OXP1, AT1G34044, RHD2, TINY2,
AT2G37310, AT3G03870, PSB29, AT1G26270, BETA-VPE, AT5G38810, LURE1.2, AT4G34170, RABC2b, AT4G12410, BSK9, AT3G22415, EDS1, AT2G19806, MSH6, LTI78, AT2G39210, AT3G07860, AN, GK-1, AT1G15670, APG8A, SWEET10, CEL3, ARI12,
AT5G14230, PIP5K6, CNGC18, UCH1, AT3G45443, OFP6, WRKY30, IBR5, NAC046, MUB5, KIN2, AT5G47229, AT2G39000, AT1G47530, PFA-DSP3, AT5G05965, CBR, SMT2, ACS3, scpl18, COR413-PM1, AT4G22620, AT1G12100, AT2G43140, AT5G45920,
WRKY14, EXO70C2, MAPKKK16, AT2G25697, TIP, AT1G66460, SLD5, AT3G14800, AT1G57650, WR3, AT1G25530, AT3G21900, AT1G73210, NRT2.6, AT1G14890, AT1G32600, AT4G22110, PGIP1, MAPKKK18, AT2G01610, TGA7, AT2G28690, ROF1, AT1G32190, AT5G02450,
PRT1, AT2G16660, AT2G36200, AT5G40310, AT2G21480, AT2G37880, WRKY67, AT3G29680, AT5G06700, AT4G14200, AT5G06980, AT1G55680, AT5G60190, GAF1, AT1G29720, ATI1, AT3G57890, PUB18, AT5G27920, RAD51B, RALFL31, AT1G30700, AT1G47450, AT5G10420, AT1G48120,
AT2G01720, AT1G22610, EXLA1, AT5G25360, IRT2, CSLA02, RAB18, ATPMEPCRC, AT1G66990, SWEET9, AT3G45810, AME3, AT2G32970, AT2G42365, GATL2, AT5G16100, AT3G19500, AT1G07840, JRG21, UMAMIT21, AT5G16410, AT1G50603, AT5G19060, AT3G05100, AT1G62520,
AT1G01570, OFP10, AUX1, AT2G34970, AT5G17795, ZIP5, CSLD3, AT5G55970, AT1G32290, ILR1, ARF1, AT4G10030, AT1G20380, AT5G54067, AT4G10695, ARR11, AT5G37175, AT4G14905, AT1G50290, AT1G57610, GAUT3, AT1G62333, ARI8, AT3G48440, HB23,
AT3G18950, AT1G16850, NLP7, AT3G50620, AT4G28800, AT3G19340, TRM5, AT1G10650, AT5G23950, AT1G11390, XXT3, AT3G45965, PYL6, AT3G28695, AT2G36220, AT3G60328, SMT1, AT3G21290, AT3G49150, AT2G33090, AT5G51590, AT2G21830, AT1G61660, GH3.4, RPS1,
AT1G78070, MAPKKK14, GRF5, AT2G46160, AT5G13240, AT3G07200, ERH3, AT5G11720, AT2G25760, bZIP7, CYP94C1, AT2G25130, AT1G55450, UGP3, AT1G72140, AT4G28703, AT2G01020, ATAF1, AT3G03280, AT2G35580, AGL99, AT1G76610, CRF2, AT4G32530, AT1G73850,
XPL1, AT3G21338, AT1G05860, AT3G53668, AT1G66130, AT5G63990, AT3G52490, SCL3, MIR824, ZDS, RTNLB3, LTP, AT1G68040, AT1G22030, AT1G77500, AT1G21540, AT1G30730, AT5G65290, AT3G18350, APO2, AT1G76670, CHX18, AT5G15750, AT5G33330, AT3G44710,
AT1G18680, CPK13, BBX14, sks12, AT4G39760, AT4G37690, AT1G70390, AT3G14820, AT1G30757, AT5G40405, AT1G72840, BZS1, AT3G19690, AT3G03726, KUP6, AT4G14930, ATCSLC08, AT5G13810, AT4G37553, AT3G55290, TLP8, VHA-A1, AT1G79660, AT3G10114, MEF20,
FRO1, AT1G53950, AT4G10580, AT4G36850, AT5G59100, AT2G44060, AT1G11930, AT3G26770, AT1G20740, PAD2, WRKY29, FRUCT5, AT1G34560, KCS6, AT3G49925, AT3G63220, AT4G29020, TEM1, KNAT4, RAV1, LAC10, AT5G21535, TPPE, RAS1, AT1G29465,
Hsp81.4, IPT8, AT2G42140, AT5G38300, AT5G25310, AT4G03170, AT2G02330, AT5G15870, ABCG42, ATA1, MGT4, AT2G17680, AT1G29660, CER1, GATA11, AT2G24560, AT5G64090, ALDH2B4, RLP32, AT3G10760, AT2G45910, YUC6, GRXS13, UNE18, AT1G52270,
CAT2, AT1G75370, AT4G38140, AT4G23740, ACA9, AT1G22670, AT4G17840, ABR1, FBA2, AT2G35200, AT4G26870, AT3G62000, AT5G49770, AT5G53020, AIRP1, AT1G03830, FBH2, AT5G07870, AT1G42470, TCP9, CYP76C6, BGLU17, AT3G60286, MAP65-8, TRM9,
LSH6, UGT84A2, AT5G46900, AT2G23900
